GO term: regulation of cellular response to oxidative stress
Species: Mus musculus
Database: Gene Ontology annotations
Description: Any process that modulates the frequency, rate or extent of cellular response to oxidative stress.
Identifier: GO:1900407
Parent terms: is a regulation of cellular response to stress; is a regulation of response to oxidative stress
Regulates: regulates cellular response to oxidative stress
Child terms with annotated genes: negative regulation of cellular response to oxidative stress (10); positive regulation of cellular response to oxidative stress (3); regulation of removal of superoxide radicals (7)
Aspect: biological process
Evidence codes: IBA biological aspect of ancestor; IDA direct assay; IEA electronic annotation; IMP mutant phenotype; ISO sequence orthology; ISS sequence or structural similarity

Genes annotated directly (15):
- Nfe2l2 (nuclear factor, erythroid derived 2, like 2): involved in, ISO
- Prkn (parkin RBR E3 ubiquitin protein ligase): involved in, ISS; IEA; ISO
- Met (met proto-oncogene, receptor tyrosine kinase): acts upstream of or within, IMP PMID:23994610
- Slc7a11 (solute carrier family 7 (cationic amino acid transporter, y+ system), member 11): acts upstream of or within, IMP PMID:16037214
- Slc25a14 (solute carrier family 25 (mitochondrial carrier, brain), member 14): involved in, IDA PMID:11701769; IBA; ISO
- Alox5 (arachidonate 5-lipoxygenase): involved in, IMP PMID:28694473
- Mapkap1 (mitogen-activated protein kinase associated protein 1): involved in, IMP PMID:16962653
- Pink1 (PTEN induced putative kinase 1): involved in, IEA; ISO
- Abcd1 (ATP-binding cassette, sub-family D member 1): involved in, IMP PMID:18344354; IMP PMID:25583114
- Fut8 (fucosyltransferase 8): acts upstream of or within, IMP PMID:24619415
- Mt1 (metallothionein 1): acts upstream of or within, IMP PMID:11792622
- Adcyap1r1 (adenylate cyclase activating polypeptide 1 receptor 1): involved in, ISO
- Mt2 (metallothionein 2): acts upstream of or within, IMP PMID:11792622
- Pnpla8 (patatin-like phospholipase domain containing 8): involved in, IMP PMID:28442572
- Aifm2 (apoptosis-inducing factor, mitochondrion-associated 2): involved in, IMP PMID:26689472

Further genes annotated to more specific terms (19):
Atox1, Atp7a, Cd36, Dhfr, Fads2, Fbln5, Gch1, Hdac6, Hspb1, Meak7, Ncoa7, Oxr1, Reg3b, Rnf146, Scly, Tbc1d24, Tldc2, Trpm2, Tsc1
